Organism: Rattus norvegicus
Source: Gene Ontology annotations
Aspect: molecular function
Evidence codes: IEA electronic annotation; ISO sequence orthology

Genes annotated directly (2):
- Mocs3 (molybdenum cofactor synthesis 3): enables, IEA; ISO
- Tent4a (terminal nucleotidyltransferase 4A): enables, IEA

Further genes annotated to more specific terms (30):
- Flad1 (flavin adenine dinucleotide synthetase 1)
- Nmnat3
- Selenoo (selenoprotein O)
- Tent4b (terminal nucleotidyltransferase 4B)
- Fhit (fragile histidine triad diadenosine triphosphatase)
- Papolg (poly(A) polymerase gamma)
- Kars1 (lysyl-tRNA synthetase 1)
- Gphn (gephyrin)
- Tent5c (terminal nucleotidyltransferase 5C)
- Papolb (poly(A) polymerase beta)
- Nmnat2
- Oas1i (2 ' -5 ' oligoadenylate synthetase 1I)
- Oas1k (2 ' -5 ' oligoadenylate synthetase 1K)
- Coasy (Coenzyme A synthase)
- Nmnat1
- Mtpap (mitochondrial poly(A) polymerase)
- Tent5a (terminal nucleotidyltransferase 5A)
- Tent2 (terminal nucleotidyltransferase 2)
- Oas1a (2'-5' oligoadenylate synthetase 1A)
- Oasl2 (2'-5' oligoadenylate synthetase-like 2)
- Papss1 (3'-phosphoadenosine 5'-phosphosulfate synthase 1)
- Oas3 (2'-5'-oligoadenylate synthetase 3)
- Gars1 (glycyl-tRNA synthetase 1)
- Papola (poly (A) polymerase alpha)
- Ficd
- Oas2 (2'-5' oligoadenylate synthetase 2)
- Tent5d (terminal nucleotidyltransferase 5D)
- Tut1 (terminal uridylyl transferase 1, U6 snRNA-specific)
- Tent5b (terminal nucleotidyltransferase 5B)
- Papss2 (3'-phosphoadenosine 5'-phosphosulfate synthase 2)

GO term: adenylyltransferase activity
Catalysis of the transfer of an adenylyl group to an acceptor.
Identifier: GO:0070566
Parent terms: is a nucleotidyltransferase activity
Child terms with annotated genes: nicotinamide-nucleotide adenylyltransferase activity (3); 2'-5'-oligoadenylate synthetase activity (6); ATP:ADP adenylyltransferase activity (1); FMN adenylyltransferase activity (1); nicotinate-nucleotide adenylyltransferase activity (3); pantetheine-phosphate adenylyltransferase activity (1); sulfate adenylyltransferase activity (2); adenylylsulfate-ammonia adenylyltransferase activity (1); molybdopterin adenylyltransferase activity (1); molybdopterin-synthase adenylyltransferase activity (1); AMPylase activity (2); ATP:ATP adenylyltransferase activity (1); poly(A) RNA polymerase activity (12)
